# positive regulation of neurogenesis

Organism: Canis lupus familiaris
Source: Gene Ontology annotations
Aspect: biological process
Evidence codes: IBA biological aspect of ancestor; IEA electronic annotation

Any process that activates or increases the frequency, rate or extent of neurogenesis, the generation of cells within the nervous system.

Genes annotated directly (1):
- NUMBL (NUMB like endocytic adaptor protein): involved in, IBA; IEA

Genes annotated directly: involved in, IEA (14):
- WNT2 (Wnt family member 2)
- TGM2 (transglutaminase 2)
- GPER1 (G protein-coupled estrogen receptor 1)
- NUMB (NUMB endocytic adaptor protein)
- IFNG (interferon gamma)
- SOX11 (SRY-box transcription factor 11)
- OPRM1 (opioid receptor mu 1)
- RASSF10 (Ras association domain family member 10)
- CX3CR1 (C-X3-C motif chemokine receptor 1)
- SERPINF1 (serpin family F member 1)
- ZNF335 (zinc finger protein 335)
- HAP1 (huntingtin associated protein 1)
- SPEN (spen family transcriptional repressor)
- TRIM32 (tripartite motif containing 32)

Further genes annotated to more specific terms (63):
- DCT (dopachrome tautomerase)
- FMR1 (Fragile X messenger ribonucleoprotein 1)
- IL6 (interleukin 6)
- SMARCD3 (SWI/SNF related, matrix associated, actin dependent regulator of chromatin, subfamily d, member 3)
- SOX10 (SRY-box transcription factor 10)
- TWF2 (twinfilin actin binding protein 2)
- CUL7 (cullin 7)
- FBXW8 (F-box and WD repeat domain containing 8)
- TGFB1 (transforming growth factor beta 1)
- PRKCH (protein kinase C eta)
- HAPLN1 (hyaluronan and proteoglycan link protein 1)
- PRKCI (protein kinase C iota)
- DSCAM (DS cell adhesion molecule)
- PLXNB2 (plexin B2)
- NOTCH1 (notch receptor 1)
- PLXNC1 (plexin C1)
- MAP3K13 (mitogen-activated protein kinase kinase kinase 13)
- NEURL1 (neuralized E3 ubiquitin protein ligase 1)
- VIM (vimentin)
- BCAN (brevican)
- OBSL1 (obscurin like cytoskeletal adaptor 1)
- HAPLN4 (hyaluronan and proteoglycan link protein 4)
- DBNL (drebrin like)
- TNFRSF1B (TNF receptor superfamily member 1B)
- IL34 (interleukin 34)
- FZD3 (frizzled class receptor 3)
- SEMA7A (semaphorin 7A)
- FXR2 (FMR1 autosomal homolog 2)
- BDNF (brain derived neurotrophic factor)
- VCAN (versican)
- TRPV2 (transient receptor potential cation channel subfamily V member 2)
- HAPLN2 (hyaluronan and proteoglycan link protein 2)
- SEMA4D (semaphorin 4D)
- PLXND1 (plexin D1)
- MAP6 (microtubule associated protein 6)
- ANKRD27 (ankyrin repeat domain 27)
- IL1B (interleukin 1 beta)
- BMPR2 (bone morphogenetic protein receptor type 2)
- ZFYVE27 (zinc finger FYVE-type containing 27)
- ZNF365 (zinc finger protein 365)
- DISC1 (DISC1 scaffold protein)
- SHANK3 (SH3 and multiple ankyrin repeat domains 3)
- CAPRIN2 (caprin family member 2)
- CDKL3 (cyclin dependent kinase like 3)
- CAPRIN1 (cell cycle associated protein 1)
- CHODL (chondrolectin)
- POU4F2 (POU class 4 homeobox 2)
- PLXNB3 (plexin B3)
- FXR1 (FMR1 autosomal homolog 1)
- ISLR2 (immunoglobulin superfamily containing leucine rich repeat 2)
- KDM1A (lysine demethylase 1A)
- CDKL5 (cyclin dependent kinase like 5)
- TNF (tumor necrosis factor)
- CUX2 (cut like homeobox 2)
- SOX8 (SRY-box transcription factor 8)
- SS18L1 (SS18L1 subunit of BAF chromatin remodeling complex)
- ISLR (immunoglobulin superfamily containing leucine rich repeat)
- PLXNB1 (plexin B1)
- ACAN (aggrecan)
- NCAN (neurocan)
- SHOX2 (SHOX homeobox 2)
- QKI (QKI, KH domain containing RNA binding)
- CTNNB1 (catenin beta 1)

Identifier: GO:0050769
Synonyms: up regulation of neurogenesis; up-regulation of neurogenesis; upregulation of neurogenesis
Parent terms: is a positive regulation of cell development; is a regulation of neurogenesis; is a positive regulation of nervous system development
Regulates: positively regulates neurogenesis
Child terms with annotated genes: positive regulation of neuroblast proliferation (13); positive regulation of gliogenesis (13); positive regulation of long-term neuronal synaptic plasticity (5); positive regulation of axonogenesis (23); positive regulation of dendrite morphogenesis (10)
